Organism: Homo sapiens
Source: CellMarker 2.0
Tissue: Nose
Condition: normal

Marker genes (2):
- CFTR (CF transmembrane conductance regulator): experiment (PMID 35038898)
- FOXI1 (forkhead box I1): experiment (PMID 35038898)

Cell type: Ionocyte, Nose
Cell Ontology: CL:0005006
Papers: Human Nasal Epithelial Cells Sustain Persistent SARS-CoV-2 Infection In Vitro, despite Eliciting a Prolonged Antiviral Response. mBio 2022 (PMID 35038898)
